severe congenital neutropenia 3
Drosophila melanogaster, Alliance of Genome Resources disease annotations

A severe congenital neutropenia characterized by bone marrow failure resulting in low numbers of neutrophils, increased susceptibility to bacterial and fungal infections, and increased risk of developing myelodysplastic syndrome or acute myeloid leukemia that has material basis in homozygous or compound heterozygous mutation in the HAX1 gene on chromosome 1q21.3.

Identifier: DOID:0112133
Synonyms: autosomal dominant or sporadic congenital neutropenia; congenital agranulocytosis; infantile agranulocytosis; infantile genetic agranulocytosis; Kostmann's agranulocytosis; Kostmann's syndrome
Parent terms: is a severe congenital neutropenia; is a autosomal recessive disease
Evidence codes: IEA electronic annotation

Associated genes (1):
- CG4230 (uncharacterized protein): implicated via orthology, IEA based on HAX1 (Hsa)
